Organism: Bos taurus
Source: Gene Ontology annotations
Aspect: biological process
Evidence codes: IBA biological aspect of ancestor

Genes annotated directly: involved in, IBA (6):
A0A3Q1LYQ0, POLR2E, POLR2F, POLR2L, POLR3A, POLR3D

GO term: tRNA transcription by RNA polymerase III
The synthesis of transfer RNA (tRNA) from a DNA template by RNA polymerase III (Pol III), originating at a Pol III promoter.
Identifier: GO:0042797
Synonyms: tRNA transcription from Pol III promoter; tRNA transcription from RNA polymerase III promoter
Parent terms: is a transcription by RNA polymerase III; is a tRNA transcription
